Organism: Arabidopsis thaliana
Source: miEAA, GO Annotations indirect mature

microRNAs (3):
ath-miR398a-3p ath-miR398b-3p ath-miR398c-3p

microRNA set: cellular response to sucrose stimulus (GO:0071329)
